Gene list: Vitamin E
Species: Homo sapiens
Database: Harmonizome dataset DrugBank Drug Targets
Description: A chromanol that is chroman-6-ol which is substituted at position 2 by a methyl group and (also at position 2) either a saturated or a triply-unsaturated hydrocarbon chain consisting of three isoprenoid units. (Chemical Entities of Biological Interest Ontology, CHEBI_33234)
Link: http://www.drugbank.ca/drugs/DB00163
Set type: drug
Association: protein-drug associations by manual literature curation
Measurement: association by literature curation

Genes (19):
- SEC14L2 (SEC14 like lipid binding 2)
- TTPA (alpha tocopherol transfer protein)
- NQO1 (NAD(P)H quinone dehydrogenase 1)
- ALOX5 (arachidonate 5-lipoxygenase)
- DGKA (diacylglycerol kinase alpha)
- NR1I2 (nuclear receptor subfamily 1 group I member 2)
- GSTO1 (glutathione S-transferase omega 1)
- SEC14L4 (SEC14 like lipid binding 4)
- GSTP1 (glutathione S-transferase pi 1)
- GSTM3 (glutathione S-transferase mu 3)
- PRKCA (protein kinase C alpha)
- PPP2CB (protein phosphatase 2 catalytic subunit beta)
- GSTA2 (glutathione S-transferase alpha 2)
- SOD1 (superoxide dismutase 1)
- PPP2CA (protein phosphatase 2 catalytic subunit alpha)
- PRKCB (protein kinase C beta)
- HMOX1 (heme oxygenase 1)
- SEC14L3 (SEC14 like lipid binding 3)
- GCLC (glutamate-cysteine ligase catalytic subunit)
